Organism: Drosophila melanogaster
Source: Gene Ontology annotations
Aspect: biological process
Evidence codes: IEA electronic annotation

Genes annotated directly (2):
- PIG-O (Phosphatidylinositol glycan anchor biosynthesis class O): involved in, IEA
- Dpm1 (Dolichyl-phosphate mannosyltransferase subunit 1): involved in, IEA

Further genes annotated to more specific terms (87):
Acsl Agpat1 Agpat2 Arv1 Atg14 Atg6 bbc Cds CG13978 CG15880 CG17026 CG17027 CG17028 CG17029 CG2201 CG33116 CG33331 CG34384 CG3632 CG42271 CG4907 CG5342 CG5608 CG6051 CG6790
CG7149 CG7990 CG9389 CG9391 CLS Dgk eas fab1 FIG4 frj fwd Hyccin IP3K1 IP3K2 Ip6k Mppe nes Pcyt1 Pcyt2 Pect PGAP2 PGAP3 PGAP5 PGS1 Pi3K21B
Pi3K59F Pi3K68D Pi3K92E Pi4KIIalpha Pi4KIIIalpha PIG-A PIG-B PIG-C PIG-F PIG-G PIG-H PIG-K PIG-L PIG-M PIG-N PIG-P PIG-Q PIG-S PIG-U PIG-V PIG-Wa PIG-Wb PIG-X PIG-Z PIP4K
PIP5K59B Pis Pisd Pld Pss PTPMT1 puml rdgA sktl Ttc7 Uvrag Vps15

GO term: glycerophospholipid biosynthetic process
The chemical reactions and pathways resulting in the formation of glycerophospholipids, any derivative of glycerophosphate that contains at least one O-acyl, O-alkyl, or O-alkenyl group attached to the glycerol residue.
Identifier: GO:0046474
Synonyms: glycerophospholipid anabolism; glycerophospholipid biosynthesis; glycerophospholipid formation; glycerophospholipid synthesis; phosphoglyceride biosynthesis; phosphoglyceride biosynthetic process
Parent terms: is a glycerophospholipid metabolic process; is a phospholipid biosynthetic process; is a glycerolipid biosynthetic process
Child terms with annotated genes: GPI anchor biosynthetic process (31); phosphatidylethanolamine biosynthetic process (7); phosphatidic acid biosynthetic process (7); phosphatidylglycerol biosynthetic process (5); phosphatidylcholine biosynthetic process (4); phosphatidylserine biosynthetic process (1); phosphatidylinositol biosynthetic process (6); CDP-diacylglycerol biosynthetic process (2); phosphatidylinositol phosphate biosynthetic process (28)
